Organism: Homo sapiens
Source: Enrichr library Orphanet Augmented 2021
Set type: genes associated with a disease
Resource: http://www.orphadata.org/

Genes (101):
ZNF138 NUP37 TMX1 IQCB1 GMCL1 TGDS EXOSC3 UTP15 PARPBP TMPO TMEM209 VRK1 FDXACB1 RBM45 RPA3 ACTL6A TFB1M FIGNL1 CHAC2 TEFM CNOT10 MTF2 TDP1 TAF1B GLMN
CENPQ PPWD1 SASS6 INTS13 GPHRA BORA PRIM1 NUDT5 YEATS4 RPAP3 CDC23 ALG8 SLC30A6 WDR36 NOL11 METTL18 INTS8 TRMT10C TMA16 LRR1 ALG10 DBR1 SAAL1 C5orf34 ZNF107
NDC1 EXOSC9 ELMOD2 FASTKD3 SRSF3 ORC5 RPP30 TAF5 NUP107 TMEM267 AASDH MYNN COIL RNF138 RPF1 ETAA1 DBF4 OMA1 PGM2 LBR HAUS1 ASTE1 CAPZA1 NUP54 NEDD1
MTERF3 NSL1 WDR75 DDX20 DSN1 ANAPC4 ZNF180 TRMT13 POT1 TFAM ZNF92 USP1 ANKRD49 FANCM ZBTB24 METTL4 EXOSC8 ATG4C CEPT1 POC5 PRIM2 OSGEPL1 ZMYM1 LYPLA1 ALG6
RIOK2

Gene list: ALG6-CDG ORPHA:79320
